Open Angle Glaucoma
Homo sapiens, Enrichr library GeDiPNet 2023

Set type: genes associated with a disease
Resource: http://gedipnet.bicnirrh.res.in/

Genes (17):
ASB10, ATXN2, CAV1, CAV2, CDKN2B-AS1, CYP1B1, CYP1B1-AS1, FNDC3B, FOXC1, GLC1B, MYOC, NTF4, OPTN, PTGS2, TMCO1, TXNRD2, WDR36
